microRNA set: mir-3542
Species: Rattus norvegicus
Database: miEAA, miRBase Family precursor

microRNAs (2):
rno-mir-3542-2 rno-mir-3542-1
